Organism: Homo sapiens
Source: Harmonizome dataset CCLE Cell Line Gene Mutation Profiles
Set type: cell line
Association: gene-cell line associations by mutation of gene in cell line
Measurement: gene mutation by hybrid capture sequencing

Genes (70):
- TCF21 (transcription factor 21)
- CLPTM1 (CLPTM1 regulator of GABA type A receptor forward trafficking)
- SORL1 (sortilin related receptor 1)
- SLC6A8 (solute carrier family 6 member 8)
- RB1 (RB transcriptional corepressor 1)
- FLT4 (fms related receptor tyrosine kinase 4)
- MAP3K14 (mitogen-activated protein kinase kinase kinase 14)
- MIEN1 (migration and invasion enhancer 1)
- DYRK1A (dual specificity tyrosine phosphorylation regulated kinase 1A)
- SERPINA12 (serpin family A member 12)
- MAP2K1 (mitogen-activated protein kinase kinase 1)
- RECQL4 (RecQ like helicase 4)
- NCAM1 (neural cell adhesion molecule 1)
- TIAM1 (TIAM Rac1 associated GEF 1)
- FLI1 (Fli-1 proto-oncogene, ETS transcription factor)
- MAML3 (mastermind like transcriptional coactivator 3)
- GRIA3 (glutamate ionotropic receptor AMPA type subunit 3)
- NPM1 (nucleophosmin 1)
- MAP3K1 (mitogen-activated protein kinase kinase kinase 1)
- CSMD3 (CUB and Sushi multiple domains 3)
- VEGFC (vascular endothelial growth factor C)
- CHD1 (chromodomain helicase DNA binding protein 1)
- AKAP12 (A-kinase anchoring protein 12)
- ADGRG4 (adhesion G protein-coupled receptor G4)
- CTBP2 (C-terminal binding protein 2)
- EPHA6 (EPH receptor A6)
- ERCC2 (ERCC excision repair 2, TFIIH core complex helicase subunit)
- MAPKAPK3 (MAPK activated protein kinase 3)
- CNTN6 (contactin 6)
- CDH2 (cadherin 2)
- TP53 (tumor protein p53)
- STK31 (serine/threonine kinase 31)
- NR1H2 (nuclear receptor subfamily 1 group H member 2)
- CLTCL1 (clathrin heavy chain like 1)
- TGFB2 (transforming growth factor beta 2)
- JAG1 (jagged canonical Notch ligand 1)
- ABL2 (ABL proto-oncogene 2, non-receptor tyrosine kinase)
- PRKDC (protein kinase, DNA-activated, catalytic subunit)
- PGR (progesterone receptor)
- MMP8 (matrix metallopeptidase 8)
- CEP43 (centrosomal protein 43)
- BCR (BCR activator of RhoGEF and GTPase)
- DYRK3 (dual specificity tyrosine phosphorylation regulated kinase 3)
- GUCY2C (guanylate cyclase 2C)
- RIPK2 (receptor interacting serine/threonine kinase 2)
- AAK1 (AP2 associated kinase 1)
- MECOM (MDS1 and EVI1 complex locus)
- FGFR3 (fibroblast growth factor receptor 3)
- ROR2 (ROR family WNT receptor 2)
- EXT1 (exostosin glycosyltransferase 1)
- KLK7 (kallikrein related peptidase 7)
- ALPK2 (alpha kinase 2)
- MYLK (myosin light chain kinase)
- TP63 (tumor protein p63)
- MAPKBP1 (mitogen-activated protein kinase binding protein 1)
- LRRK1 (leucine rich repeat kinase 1)
- ACACA (acetyl-CoA carboxylase alpha)
- PDE4DIP (phosphodiesterase 4D interacting protein)
- ESR1 (estrogen receptor 1)
- NEK3 (NIMA related kinase 3)
- MLLT3 (MLLT3 super elongation complex subunit)
- CHD8 (chromodomain helicase DNA binding protein 8)
- ADAM28 (ADAM metallopeptidase domain 28)
- RPS6KA5 (ribosomal protein S6 kinase A5)
- RBPJ (recombination signal binding protein for immunoglobulin kappa J region)
- CREB3L2 (cAMP responsive element binding protein 3 like 2)
- TNRC6B (trinucleotide repeat containing adaptor 6B)
- HNF1A (HNF1 homeobox A)
- MLLT6 (MLLT6, PHD finger containing)
- STK25 (serine/threonine kinase 25)

Gene set: MOGGCCM
disease: astrocytoma, anaplastic (Cell Line Ontology, CLO_0007817)
